Organism: Caenorhabditis elegans
Source: Alliance of Genome Resources disease annotations
Evidence codes: IEA electronic annotation

Associated genes (1):
- jbts-14 (Transmembrane protein 237 homolog): implicated via orthology, IEA based on TMEM237 (Hsa)

Disease: Joubert syndrome 14
A Joubert syndrome characterized by severe mental retardation, hypoplasia of the cerebellar vermis and molar tooth sign on brain imaging, hypotonia, abnormal breathing pattern in infancy, and dysmorphic facial features that has material basis in homozygous or compound heterozygous mutation in the TMEM237 gene on chromosome 2q33.
Identifier: DOID:0110983
Synonyms: JBTS14
Parent terms: is a Joubert syndrome; is a intellectual disability
